GOBP_POLYAMINE_METABOLIC_PROCESS
Mus musculus, MSigDB 2026.2.Mm, GO biological process

polyamine metabolic process

Exact source: GO:0006595

Members (21):
- Amd1 (S-adenosylmethionine decarboxylase 1)
- Amd2 (S-adenosylmethionine decarboxylase 2)
- Aoc1 (amine oxidase, copper-containing 1)
- Aoc1l1 (amine oxidase copper containing 1-like 1)
- Aoc1l2 (amine oxidase copper containing 1-like 2)
- Aoc1l3 (amine oxidase copper containing 1-like 3)
- Azin1 (antizyme inhibitor 1)
- Azin2 (antizyme inhibitor 2)
- Dhps (deoxyhypusine synthase)
- Ldc1 (leucine decarboxylase 1)
- Oaz1 (ornithine decarboxylase antizyme 1)
- Oaz2 (ornithine decarboxylase antizyme 2)
- Oaz3 (ornithine decarboxylase antizyme 3)
- Odc1 (ornithine decarboxylase, structural 1)
- Paox (polyamine oxidase (exo-N4-amino))
- Sat1 (spermidine/spermine N1-acetyl transferase 1)
- Sat2 (spermidine/spermine N1-acetyl transferase 2)
- Satl1 (spermidine/spermine N1-acetyl transferase-like 1)
- Smox (spermine oxidase)
- Sms (spermine synthase)
- Srm (spermidine synthase)
